secondary heart field specification
Danio rerio, Gene Ontology annotations

The process that results in the delineation of a specific region of the lateral mesoderm into the area which will form the majority of the mesodermal component of the right ventricle, arterial pole (outflow tract) and venous pole (inflow tract).

Identifier: GO:0003139
Synonyms: second heart field specification; SHF specification
Parent terms: is a heart field specification
Aspect: biological process
Evidence codes: IMP mutant phenotype

Genes annotated directly (3):
- hdac1 (histone deacetylase 1): acts upstream of or within positive effect, IMP PMID:31091225
- isl2b (ISL LIM homeobox 2b): acts upstream of or within, IMP PMID:28106108
- ripply3 (ripply transcriptional repressor 3): acts upstream of or within negative effect, IMP PMID:31091225
